Organism: Homo sapiens
Source: ChEA3 tissue library, upper GI
Content: genes co-expressed with the factor in samples of this tissue

Co-expressed genes (300):
RP11-395P16.1 DNAJC19P6 RP11-290D2.5 RP11-448N11.2 KISS1 H2AC9P AC010132.11 RP11-420K10.1 FOLR3 HNRNPA1P47 RP11-77O7.1 ORM2 RP5-1068B5.1 H2AC18 RPL7P15 RP11-292B8.2 AC037459.4 AC011933.2 TMED6 A4GNT RAB4B-EGLN2 TAF6L AC092569.2 RP1-130H16.18 TCP10L
RPL7P13 AGR2 RP11-708L7.9 RPS11P1 AC005154.8 SERBP1P6 RP11-126D17.1 RP11-697E2.9 SBK3 RGS4 RP11-274E7.2 RP11-1267H10.4 RP11-433P17.1 CTC-498M16.3 RPL7L1P3 RP3-391O22.3 SLC2A3P4 RBMXP4 CTD-2503O16.1 RP1-290I10.2 FOXO6 OR10V3P RP5-878I13.1 GAGE10 LYG2
PPP1R3C RPS3AP43 RPSAP47 RPL17P43 RP11-397G17.1 FAM89A PCDHB4 FOXA1 EEF1B2P4 P2RX4 RPL7 DIPK1C ADAMTSL2 SLC49A3 UTP15 LGALS2 GOLT1A CHMP4C TAS2R64P CUZD1 ACOT13 CDNF SH3BP2 RPS26P28 FBXO2
SATL1 CDYL2 ANO3 RLN1 AP000281.1 RP11-501C14.7 NR0B2 RPL39P28 CCDC134 RPL21P33 HNRNPA1P41 PLCB2 H4C12 MIR1199 ZNF765 RTN4RL1 LA16C-431H6.6 RP11-538P18.1 TM4SF19 TRPV3 CRIPTO3 CTD-2651B20.4 TBC1D24 RP13-650G11.1 SMIM14
SCTR RPL12P27 AICDA HSP90B3P FTLP2 RPS24P18 RPL5P22 GLYCTK FABP3 PSD2 RPL32P26 RLN2 SPOCK2 MIOS BMP2 RP11-717K11.2 MRPS11 CYSTM1 RP11-820K3.3 SGK2 ASS1P2 SLC25A45 TMEM191C AC002075.4 RABGEF1
RPL29P30 SPINK1 ANAPC16 DEPTOR RP11-613M5.2 MIER2 AC241585.1 FLT3 RP4-803A2.1 CYP2F1 RP4-803A2.2 SPATA3 MAGIX RPL23AP66 SDHAF3 KLHL35 ERICH5 RP11-77H9.1 RP11-586D19.1 CRACR2A RP11-313E4.1 SPDYE6 CBX1P2 FOXP4 ZNF626
RPL36AP51 PPP1R1C TMEM92 TRIM61 MGST1 ARSL C9orf152 NPAP1P2 SNX22 B3GALT2 RASA2 IHH HPDL AFM RPL7P12 GLI4 C15orf61 TTC6 STPG1 TMEM150C GSTT2 BMS1P16 GDF15 ADARB2 KB-226F1.4
SPRN RPL32P31 CTC-559E9.13 RPS3AP42 BLZF2P VMA12 RHEBP2 RP11-297B17.2 SYT13 MEGF10 MSH5-SAPCD1 ATG4D GOLGA8IP OR2A4 RP11-849H4.2 RP1-6P5.2 RP1-273G13.1 NPM1P17 AC017079.4 MRPL50 SMIM24 RNF2 ST20 AP000580.1 C1orf53
FABP2 NIFK OXTR KCNA4 MRPL49P1 HTR7 PHAF1 GPALPP1 HDAC1P2 RP3-507I15.1 ZNF10 CCNI2 SCYL2 GLB1 ACBD4 HSF2BP NSMCE4A SPTSSA AGBL2 THRB THRSP ESR2 NLGN1 RPS4XP6 PRDM16
TOX3 ARPC5L SPDEF NAA30 TSC22D2 RP13-512J5.1 RPL5P20 TMEM38A TIMM9 ZDHHC2 RP11-393N4.2 PRELID2 CRYBB2P1 ARSK CHCHD4 EEF1E1 BCS1L AC079834.1 SLC35G3 PLA2G4C DUSP11 OR6R2P FAM209B POU2AF3 HIF3A
NDST3 RP11-639F1.2 RITA1 PPP1R9A RP11-98L12.2 SLC39A4 BNIP3 LRRC75A ZNF277 SPRYD4 CHCHD3 RPL32 RP11-355O1.7 RAB40B OR7E14P FAM86JP MTHFS RPS29 CYB5A C8orf44 F8 AC018755.16 CTD-2501B8.1 H2BC5 RP11-621K7.1
SLC9A7 CTA-276O3.4 MRPL24 NELFA ATP23 RAB20 ELOVL6 RP11-270L13.1 ERVK3-1 MOB4 DMBT1L1 RP11-454H13.1 ZNF225 EPCAM AMBP ZNF705G TATDN1 RP11-1275J23.3 RP11-267J23.1 STEAP1 RSL24D1 OPRL1 RPL5P5 RP11-173A6.2 COX20

Transcription factor: ZIC4 (Zic family zinc finger 4)
